microRNA set: Infarction middle cerebral artery
Species: Rattus norvegicus
Database: miEAA, MNDR precursor

microRNAs (185):
rno-let-7b, rno-let-7d, rno-let-7i, rno-mir-1, rno-mir-100, rno-mir-103-1, rno-mir-106b, rno-mir-107, rno-mir-10a, rno-mir-10b, rno-mir-122, rno-mir-124-1, rno-mir-124-2, rno-mir-124-3, rno-mir-125a, rno-mir-127, rno-mir-128-1, rno-mir-128-2, rno-mir-129-1, rno-mir-129-2, rno-mir-1306, rno-mir-130a, rno-mir-130b, rno-mir-132, rno-mir-133a,
rno-mir-133b, rno-mir-134, rno-mir-135a, rno-mir-135b, rno-mir-136, rno-mir-137, rno-mir-138-1, rno-mir-138-2, rno-mir-139, rno-mir-140, rno-mir-141, rno-mir-142, rno-mir-143, rno-mir-145, rno-mir-146a, rno-mir-146b, rno-mir-148b, rno-mir-150, rno-mir-151, rno-mir-152, rno-mir-153, rno-mir-154, rno-mir-155, rno-mir-15a, rno-mir-15b,
rno-mir-16, rno-mir-181b-1, rno-mir-181b-2, rno-mir-181c, rno-mir-181d, rno-mir-185, rno-mir-186, rno-mir-187, rno-mir-18a, rno-mir-1912, rno-mir-192, rno-mir-195, rno-mir-196a, rno-mir-196c, rno-mir-199a, rno-mir-19a, rno-mir-19b-1, rno-mir-19b-2, rno-mir-200a, rno-mir-200b, rno-mir-200c, rno-mir-204, rno-mir-206, rno-mir-20a, rno-mir-20b,
rno-mir-21, rno-mir-210, rno-mir-211, rno-mir-212, rno-mir-214, rno-mir-22, rno-mir-221, rno-mir-222, rno-mir-223, rno-mir-224, rno-mir-23a, rno-mir-23b, rno-mir-24-1, rno-mir-24-2, rno-mir-25, rno-mir-26a, rno-mir-26b, rno-mir-27a, rno-mir-27b, rno-mir-28, rno-mir-290, rno-mir-291a, rno-mir-292, rno-mir-296, rno-mir-298,
rno-mir-29a, rno-mir-29b-2, rno-mir-300, rno-mir-301a, rno-mir-301b, rno-mir-30a, rno-mir-30b, rno-mir-30c-1, rno-mir-30c-2, rno-mir-30d, rno-mir-30e, rno-mir-32, rno-mir-320, rno-mir-323, rno-mir-324, rno-mir-326, rno-mir-329, rno-mir-330, rno-mir-331, rno-mir-337, rno-mir-338, rno-mir-339, rno-mir-342, rno-mir-345, rno-mir-34a,
rno-mir-34b, rno-mir-34c, rno-mir-3557, rno-mir-3573, rno-mir-361, rno-mir-362, rno-mir-363, rno-mir-369, rno-mir-374, rno-mir-375, rno-mir-376a, rno-mir-376b, rno-mir-377, rno-mir-379, rno-mir-380, rno-mir-382, rno-mir-383, rno-mir-409a, rno-mir-421, rno-mir-423, rno-mir-425, rno-mir-433, rno-mir-448, rno-mir-449a, rno-mir-451,
rno-mir-466b-1, rno-mir-466b-2, rno-mir-483, rno-mir-485, rno-mir-486, rno-mir-487b, rno-mir-493, rno-mir-494, rno-mir-497, rno-mir-500, rno-mir-501, rno-mir-505, rno-mir-532, rno-mir-539, rno-mir-540, rno-mir-541, rno-mir-543, rno-mir-551b, rno-mir-582, rno-mir-652, rno-mir-672, rno-mir-674, rno-mir-743a, rno-mir-760, rno-mir-764,
rno-mir-770, rno-mir-874, rno-mir-879, rno-mir-92a-1, rno-mir-92b, rno-mir-93, rno-mir-96, rno-mir-98, rno-mir-99a, rno-mir-99b
